Transcription factor: ZNF507 (zinc finger protein 507)
Species: Homo sapiens
Database: ChEA3 tissue library, ovary
Content: genes co-expressed with the factor in samples of this tissue

Co-expressed genes (300):
RP11-1217F2.9, THAP12P2, MTND1P34, RPL21P32, RP11-42O15.2, HIGD1C, RPL5P18, RP11-310H4.6, AL121657.4, RP3-415N12.1, AC006328.1, AC012005.2, SETP11, ETF1P1, RP11-5A11.2, HNRNPA1P73, RP11-332O19.2, ZNF736P8Y, RP11-18B3.3, COX6CP8, CTA-415G2.2, RP13-93L13.1, OR7E117P, POLR3C, MTCO3P17,
AC005776.1, NPM1P28, RP11-317B7.2, BNIP3P29, RP11-107K17.2, RP11-2G17.1, MTND2P40, FAM133CP, CTAGE11P, RP11-204E4.4, BTBD10P2, FARSBP1, AC023128.2, SETP22, RAB41, AC138517.6, HNRNPA1P11, AGGF1P3, MPHOSPH8, AC139103.1, IL6STP1, RP11-102M11.1, RP11-252O18.3, TERF1P1, RPL12P14,
RP11-481A20.10, GPX1P2, AC092106.1, PPATP1, ZFP30, OR4A14P, RP11-365D23.4, RP11-257I8.1, CPLANE1, HORMAD1, CTD-2083E4.5, CDCA3, HNRNPA1P36, RP11-484D2.3, HNRNPKP3, ETV3L, CCDC30, RP6-24A23.6, HNRNPA1P37, HNRNPCP8, CNOT6LP1, CBX3P5, IKZF3, AC124914.3, AC126544.4,
RP11-359H18.2, KRTAP4-1, RP3-405J10.5, RPL31P58, RP11-22B10.3, RP11-365O16.5, LSMEM1, RP11-302F12.2, MTA3, MTND4P13, ZNF849P, RP11-1074O12.1, AC105402.2, TLK1P1, RPL31P7, RP11-478B9.3, RPS10P3, DUTP2, SEPTIN14P12, CYP3A7-CYP3A51P, RP11-382H24.2, AC009963.6, IL33R, HNRNPA1P13, KRABD2,
RPL21P129, RP11-744D14.1, AC007326.9, B3GAT2, GSX2, SCG3, KIF5B, DCAF13P3, RPL12P4, ERMN, RPL5P17, RP11-193I22.2, TAS2R19, SETP20, RPL17P26, SEL1L2, AP000866.1, NTSR2, HNRNPDP1, SETP3, UBTFL9, GMEB1, RPS3AP39, RPS3AP46, PFN1P2,
TAS2R63P, DORIP1, RPL17P20, NF1P12, IMMP1LP1, CDK20, VSX2, HNRNPA1P43, CTAGE16P, RP11-474L11.5, RP11-58A17.2, RPS13P2, KIAA1143, CTC-463N11.1, RP11-616M17.1, RP11-531F16.3, OPRD1, MTND4LP5, SETP14, RP11-39C10.1, RPL21P127, RP11-206F17.2, HNRNPA1P12, TYW3, DYNLT2,
PDCL3P4, FZD4, HSPA8P11, RP11-56B16.2, RP11-927P21.5, AC004019.10, SETP5, HSPA8P18, CUL4AP1, RHOXF2B, RP11-729L2.2, CALM2P4, SLC25A52, U91328.2, E2F6P4, RNF144A, RPS4XP1, NDUFB9P2, USP9YP21, RP11-9D8.1, NOTCH2NLA, RP11-446E9.1, SETP21, IKZF2, UBE2V1P2,
GPR171, SLC9A7, AC079248.1, SLC16A6P1, RAB39A, RP4-714D9.4, VN1R81P, LDHBP2, NDE1, RMI1, HSP90B3P, RP11-557F20.2, NPM1P48, ZNF37A, BAZ2B, LGI2, MED6, SETSIP, PLEKHA4, LHFPL5, CTD-2542C24.14, THAP12P3, OR7E33P, RP11-47I22.4, KRT8P22,
RP1-190J20.2, OCLM, HSPA14, ANKRD62P1, TOMM20L, HAUS6P1, RPS4XP13, CCDC13, ERLEC1P1, FSD2, ADAP1, HNRNPA3P8, ARF1P2, HMGB3P15, RPL12P17, RP11-561N12.2, ZNF44, MTND6P4, RP11-673D15.8, KCNK2, HNRNPA1P52, RPS15AP10, RP11-673D15.9, RAB13, ZNF285,
PARP15, NKAPP1, USP46, C9orf152, RP11-430L17.1, ANKRD12, NEXN, OTUD3, HNRNPA1P15, RPL9P25, HOXD10, CSNK2A3, ICE2, PLAA, EIF2S2P2, ZNF85, RPL12P33, CEP44, SPP2, RP11-1217F2.22, ZCCHC9, RP5-1132H15.3, KRT8P9, CASP8AP2, RP11-382N13.1,
HSPA8P16, SHISA9, TSNAX-DISC1, COA1, ZNF682, ASTE1, TBC1D12, PSMD10P1, DDX3Y, ANGEL2, AC110615.1, NPM1P24, TMX2P1, RPL12P15, RP6-22P16.1, HDAC2, RPS4XP17, PIGB, PIK3CG, PNMA5, BRCC3, RP11-114G11.3, LRR1, SRD5A1, RP5-928E24.4,
N4BP2, PBX1, EEF1A1P31, RP11-490K7.1, TAS2R15P, ZNF92, ZNF391, ZNF137P, ZNF699, RPL7P14, FABP5P3, ZUP1, INSM2, HSPA8P9, TRAPPC3L, BCORP1, DDX27, CNTLN, CH507-42P11.8, ARHGEF7, CASP6, RP11-815J4.6, RP11-64B16.2, PPIEL, FBXL2
